Organism: Homo sapiens
Source: miEAA, miRTarBase mature

microRNAs (13):
hsa-miR-10a-5p hsa-miR-149-5p hsa-miR-3200-3p hsa-miR-33a-5p hsa-miR-33b-5p hsa-miR-3973 hsa-miR-423-3p hsa-miR-520g-3p hsa-miR-520h hsa-miR-561-3p hsa-miR-587 hsa-miR-6841-3p hsa-miR-8088

microRNA set: PABPC3
